Organism: Caenorhabditis elegans
Source: Alliance of Genome Resources disease annotations
Evidence codes: IEA electronic annotation

Associated genes (5):
- mif-1 (L-dopachrome isomerase): marker via orthology, IEA based on MIF (Hsa)
- acn-1 (Inactive angiotensin-converting enzyme-related protein): marker via orthology, IEA based on ACE (Hsa), ACE2 (Hsa)
- adah-1 (adenosine deaminase): marker via orthology, IEA based on ADA (Hsa)
- K03B8.6 (uncharacterized protein): marker via orthology, IEA based on MMP9 (Hsa)
- zmp-5 (Peptidase metallopeptidase domain-containing protein): marker via orthology, IEA based on MMP2 (Hsa)

Further genes annotated to more specific terms (36):
aat-1, aat-2, aat-3, acr-10, acr-11, acr-14, acr-15, acr-16, acr-19, acr-25, acr-7, acr-9, C05C9.1, C06E8.5, C45B2.6, C55C3.1, ceh-2, dcr-1, eat-2, elk-2, F01G10.10, flcn-1, ipla-2, ipla-3, jmjd-3.2,
let-756, lin-1, mes-2, met-1, mlh-1, nfm-1, pat-2, srp-2, srp-8, T19C3.5, utx-1

Disease: pleural disease
A thoracic disease which may involve inflammation of pleura, collection of air within the pleural cavity, abnormal collection of pleural fluid, abnormal growths on the pleura (pleural tumor) and pleural plaques. The main causes of pleural diseases including pleural effusions are congestive heart failure, malignancy, parapneumonic infections and pulmonary embolism.
Identifier: DOID:1532
Synonyms: disorder of pleura; non-neoplastic pleural disease; pleural diseases
Parent terms: is a lower respiratory tract disease
Child terms with annotated genes: pleurisy (5); pleural tuberculosis (2); pneumothorax (6); pulmonary blastoma (2); Pleural Neoplasms (20); Chylothorax (3)
